GO term: isomerase activity
Species: Sus scrofa
Database: Gene Ontology annotations
Description: Catalysis of the geometric or structural changes within one molecule. Isomerase is the systematic name for any enzyme of EC class 5.
Identifier: GO:0016853
Parent terms: is a catalytic activity
Child terms with annotated genes: racemase and epimerase activity (16); cis-trans isomerase activity (42); intramolecular oxidoreductase activity (45); intramolecular transferase activity (28); intramolecular lyase activity (1); peroxynitrite isomerase activity (1); macromolecular conformation isomerase activity (241)
Aspect: molecular function
Further genes annotated only to more specific terms: 329
Evidence codes: IEA electronic annotation

Genes annotated directly: enables, IEA (44):
A0A286ZJJ9, A0A287A343, A0A287AH51, A0A4X1VV07, CWC27, ECH1, FKBP10, FKBP11, FKBP14, FKBP15, FKBP1A, FKBP1B, FKBP2, FKBP3, FKBP4, FKBP5, FKBP6, FKBP7, FKBP8, FKBP9, FUOM, GALM, GPI, MMUT, NKTR,
PIN1, PIN4, PPIB, PPIC, PPID, PPIE, PPIF, PPIG, PPIH, PPIL1, PPIL2, PPIL3, PPIL4, PPIL6, PPWD1, RENBP, RGPD4, RPE65, TPI1
